# Macrophage, Ascending aorta

Organism: Mus musculus
Source: CellMarker 2.0
Tissue: Ascending aorta
Condition: normal

Marker genes (11):
- Lgals3 (lectin, galactose binding, soluble 3): experiment (PMID 31359001)
- Fcgr2b (Fc receptor, IgG, low affinity IIb): experiment (PMID 31359001)
- Fcgr3 (Fc receptor, IgG, low affinity III): experiment (PMID 31359001)
- C1qc (complement component 1, q subcomponent, C chain): experiment (PMID 34587758)
- Fcgr1 (Fc receptor, IgG, high affinity I): experiment (PMID 31359001)
- Cd68 (CD68 antigen): experiment (PMID 31359001)
- Pf4 (platelet factor 4): experiment (PMID 34587758)
- Cd86 (CD86 antigen): experiment (PMID 31359001)
- Itgam (integrin alpha M): reported as Cd11b; experiment (PMID 31359001)
- Ccl2 (C-C motif chemokine ligand 2): experiment (PMID 34587758)
- Adgre1 (adhesion G protein-coupled receptor E1): reported as F4/80; experiment (PMID 31359001)

Cell Ontology: CL:0000235
Papers: Atheroprotective roles of smooth muscle cell phenotypic modulation and the TCF21 disease gene as revealed by single-cell analysis. Nature medicine 2019 (PMID 31359001) | Vascular Smooth Muscle Cell Subpopulations and Neointimal Formation in Mouse Models of Elastin Insufficiency. Arteriosclerosis, thrombosis, and vascular biology 2021 (PMID 34587758)
